Organism: Homo sapiens
Source: Probes & Drugs

Targets (5):
- POLB (DNA polymerase beta): biochemical pActivity 5.5
- LMNA (lamin A/C): biochemical pActivity 4.6
- MAPT (microtubule associated protein tau): biochemical pActivity 4.75
- HPGD (15-hydroxyprostaglandin dehydrogenase): biochemical pActivity 4.45
- ALDH1A1 (aldehyde dehydrogenase 1 family member A1): biochemical pActivity 4.65

Compound: PD232340
